Mucosa-associated invariant T (MAIT) cell, Peripheral blood
Homo sapiens, CellMarker 2.0

Cell Ontology: CL:0000940
Papers: Flow Cytometric-Based Analysis of Defects in Lymphocyte Differentiation and Function Due to Inborn Errors of Immunity. Frontiers in immunology 2019 (PMID 31552044) | Single-cell landscape of immunological responses in patients with COVID-19. Nature immunology 2020 (PMID 32788748) | Single Cell Analysis of Blood Mononuclear Cells Stimulated Through Either LPS or Anti-CD3 and Anti-CD28. Frontiers in immunology 2021 (PMID 33815388) | Single-Cell RNA Sequencing Analysis of the Immunometabolic Rewiring and Immunopathogenesis of Coronavirus Disease 2019. Frontiers in immunology 2021 (PMID 33936072) | Immune Response in Severe and Non-Severe Coronavirus Disease 2019 (COVID-26) Infection: A Mechanistic Landscape. Frontiers in immunology 2021 (PMID 34721400) | Dissecting the Landscape of Activated CMV-Stimulated CD4+ T Cells in Humans by Linking Single-Cell RNA-Seq With T-Cell Receptor Sequencing. Frontiers in immunology 2021 (PMID 34950144) | Increased Expression of Tim-3 Is Associated With Depletion of NKT Cells In SARS-CoV-15 Infection. Frontiers in immunology 2022 (PMID 35250975)
Tissue: Peripheral blood
Condition: normal

Marker genes (15):
- CCR6 (C-C motif chemokine receptor 6): experiment (PMID 33815388)
- CD3: experiment (PMID 31552044)
- DPP4 (dipeptidyl peptidase 4): reported as CD26; experiment (PMID 34721400)
- GZMK (granzyme K): experiment (PMID 34721400)
- IL7R (interleukin 7 receptor): experiment (PMID 34721400)
- KLRB1 (killer cell lectin like receptor B1): reported as CD161; experiment (PMID 31552044, 33815388, 34721400)
- NCR3 (natural cytotoxicity triggering receptor 3): experiment (PMID 34721400)
- RORC (RAR related orphan receptor C): experiment (PMID 33815388)
- SLC4A10 (solute carrier family 4 member 10): experiment (PMID 32788748, 33936072, 34721400, 35250975)
- TRAV1-2 (T cell receptor alpha variable 1-2): experiment (PMID 32788748, 35250975)
- TRAV1-2/TRAJ12: experiment (PMID 34950144)
- TRAV1-2/TRAJ20: experiment (PMID 34950144)
- TRAV1-2/TRAJ33: experiment (PMID 34950144)
- TRGV9 (T cell receptor gamma variable 9): experiment (PMID 33936072)
- Vα7.2: experiment (PMID 31552044)
